# PPP2CA (protein phosphatase 2 catalytic subunit alpha)

Organism: Homo sapiens
Source: TransmiR v3, ChIP-seq

Level 1: binding at a predicted promoter (3):
hsa-mir-12136 hsa-mir-4521 hsa-mir-4750

Level 2: binding at a promoter supported by high-throughput data (2):
- hsa-mir-6766
- hsa-mir-4485
